CEBPG (CCAAT enhancer binding protein gamma)
Homo sapiens, ChEA3 tissue library, upper GI

Content: genes co-expressed with the factor in samples of this tissue

Co-expressed genes (300):
TRIM26, STAU1, TSNARE1, NQO1, JAG1, DDX5, CCDC71, MARS1, HOXD10, SLC49A4, CAB39, SLC25A43, ENTPD6, CTNNA1, NPTN, RAB23, CRACD, PSMD3, ITGA3, LAMB3, HNRNPAB, ACAD11, CYP51A1, LAD1, CTTN,
HNRNPK, APP, ANXA2, CLIP4, APH1A, ITGB6, F11R, KCTD5, SLC27A4, TAGLN2, TWF1, CD9, GRB2, CLDN1, AATF, RUSF1, VAMP3, SLC39A7, CAP1, COL7A1, SCRIB, MMP10, ACTN4, G3BP2, PICALM,
TPM3, ANAPC2, GHITM, DLST, PPP2CA, CTSZ, PTPRF, CDV3, RPLP0, FKBP8, FLOT2, SERINC3, GALNT18, ACTR3, AGRN, TGFA, SYPL1, RP11-514P8.6, XPOT, FLII, CD44, COPB2, P4HB, IDH1, RAPGEF6,
LIMK2, CAPN1, SERPINB5, MAPK6, CRLF1, CAPRIN1, HR, GARS1, SYNCRIP, SLC20A2, FBXL16, HTATIP2, ARHGDIA, ATP1A1, EEF2, SLC35G6, CTSD, TBC1D2, TMBIM1, TAP2, SQOR, S100A3, ADK, MAP3K6, CCT3,
ADRM1, JUP, DHX38, GPC1, MMP14, PSAP, NAPA, ALDOA, TP63, NAA11, TPD52L2, ZMYND15, ST14, CHTF8, OPN5, GRHL2, YWHAZ, EPRS1, SLC18A3, PGK1, XK, OR4K11P, ADGRB1, SLC3A2, CEACAMP3,
SREBF2, MAP7, DHX16, TPTE2P3, ITGB4, RP11-196G11.1, TOR1A, EIF2S1, RPL17P19, PPAN-P2RY11, NECTIN2, TCF20, MOGS, CLTB, SLC5A6, MRPS27, MFN2, CLPTM1, SHC1P2, TEKTIP1, SDC4, CSF1, UPF1, UHMK1, CLTC,
EIF4G1, IMMT, N4BP1, USP20, SRXN1, BAK1, AC011290.5, TTC7A, TXNRD1, VAT1, SHMT2, ENTPD8, MCL1, ASNS, CKMT1A, TAX1BP1, RCVRN, EPHX1, PKP1, HNRNPUL1, SACK1H, EIF3C, EIF4H, DIAPH1, UBQLN1,
YTHDF1, PSMD2, SDC1, RETSAT, SEC61A1, SPINT1, BOP1, MYH9, PSAT1, UBE2CP1, MKRN5P, RP1-179N16.3, SLC9A8, MROH6, LMNA, FZD6, UBC, TNFRSF10B, KIFC2, IGLV5-52, IPPK, ASNSP1, DSTNP1, PLA2G4F, UBE2FP1,
IL22RA1, SFXN3, RP11-343C2.11, TRPC4AP, METAP1, MMP7, TMEM79, SCAMP2, SEMA4B, PRNP, ATP2A2, NONO, RC3H2, KRT5, WDR72, SEPTIN9, SRC, VDAC1, CTSB, GJB3, PPP1R8P1, DPAGT1, SPINDOC, C11orf91, CFL1,
ITGA6, FBXW5, CLUH, RP11-249L12.1, FAM168B, RP3-476K8.4, YWHAG, ILF3, KBTBD4, PLEC, DGKZ, PPP1CA, RP11-677M14.5, GNB1, ARL8B, INTS14, CLYBL, MAPRE1, IRX2-DT, STIP1, TM4SF1, SMG5, NUP188, DHCR24, BNIP3P11,
RPL5P12, SFN, NFE2L1, MFSD2A, CD109, RPS2P39, TAOK2, LAMP1, ACTB, TRIM46, AC005682.6, RP3-468K18.6, MTSS2, MMP1, DDR1, MCFD2, TNIP1, GALNT14, WARS1, IRF6, OSBP, ISY1-RAB43, MAN2B1, GALNT9, PCYT1A,
RPL29P3, EEF1A1P13, RP11-544M22.13, LRRC59, EIF3B, MICAL1, RPN1, GTF2IP4, RHOD, AC004754.3, PITPNM1, ENO1, MPRIP, ADGRG1, MED24, SLC38A5, AEN, LIF, GANAB, CTD-2010I16.1, NFE2L3, PVR, HSF4, GLUD1, OSMR
